Organism: Mus musculus
Source: miEAA, GO Annotations indirect mature

microRNAs (53):
mmu-miR-101b-3p, mmu-miR-105, mmu-miR-124-3p, mmu-miR-129-1-3p, mmu-miR-129-2-3p, mmu-miR-129-5p, mmu-miR-136-5p, mmu-miR-144-3p, mmu-miR-149-5p, mmu-miR-150-5p, mmu-miR-15a-5p, mmu-miR-17-5p, mmu-miR-1896, mmu-miR-1897-5p, mmu-miR-1971, mmu-miR-1981-5p, mmu-miR-26a-5p, mmu-miR-28b, mmu-miR-28c, mmu-miR-291a-3p, mmu-miR-291b-3p, mmu-miR-294-3p, mmu-miR-295-3p, mmu-miR-301b-3p, mmu-miR-302a-3p,
mmu-miR-302b-3p, mmu-miR-302d-3p, mmu-miR-3057-5p, mmu-miR-3064-5p, mmu-miR-3083-5p, mmu-miR-3085-3p, mmu-miR-30e-5p, mmu-miR-3110-5p, mmu-miR-327, mmu-miR-335-3p, mmu-miR-340-5p, mmu-miR-3473b, mmu-miR-34b-5p, mmu-miR-350-3p, mmu-miR-362-5p, mmu-miR-425-5p, mmu-miR-451a, mmu-miR-5125, mmu-miR-5127, mmu-miR-5130, mmu-miR-539-5p, mmu-miR-541-5p, mmu-miR-669f-3p, mmu-miR-692, mmu-miR-706,
mmu-miR-7b-5p, mmu-miR-875-5p, mmu-miR-9-5p

microRNA set: motor behavior (GO:0061744)
